Organism: Caenorhabditis briggsae
Source: WormBase anatomy annotations

Genes expressed here (1):
- Cbr-unc-47 (Protein CBR-UNC-47): partial, WBPaper00041608

Structure: SDQR
Ant. lateral interneuron, process projects into ring
Identifier: WBbt:0004991
Parent terms: is a SDQ
